Organism: Nakaseomyces glabratus CBS 138
Source: Gene Ontology annotations
Aspect: biological process
Evidence codes: IEA electronic annotation

Genes annotated directly (1):
- CAGL0H07535g: acts upstream of or within, IEA

GO term: G2/M transition of mitotic cell cycle
The mitotic cell cycle transition by which a cell in G2 commits to M phase. The process begins when the kinase activity of M cyclin/CDK complex reaches a threshold high enough for the cell cycle to proceed. This is accomplished by activating a positive feedback loop that results in the accumulation of unphosphorylated and active M cyclin/CDK complex.
Identifier: GO:0000086
Synonyms: mitotic G2/M transition
Parent terms: is a mitotic cell cycle phase transition; is a cell cycle G2/M phase transition
